MCM7
Homo sapiens, miEAA, miRTarBase mature

microRNAs (51):
- hsa-miR-520c-3p
- hsa-miR-30c-2-3p
- hsa-miR-423-5p
- hsa-miR-302e
- hsa-miR-92a-3p
- hsa-miR-503-5p
- hsa-miR-4268
- hsa-miR-302b-3p
- hsa-miR-520b-3p
- hsa-miR-6813-5p
- hsa-miR-8085
- hsa-miR-520e-3p
- hsa-miR-548x-5p
- hsa-miR-3184-5p
- hsa-miR-93-3p
- hsa-miR-4283
- hsa-miR-548g-5p
- hsa-miR-519b-3p
- hsa-miR-197-3p
- hsa-miR-519c-3p
- hsa-miR-519a-3p
- hsa-miR-520a-3p
- hsa-miR-302d-3p
- hsa-miR-302a-3p
- hsa-miR-193b-3p
- hsa-miR-124-3p
- hsa-miR-4766-3p
- hsa-miR-103a-3p
- hsa-miR-302c-3p
- hsa-miR-3944-5p
- hsa-miR-372-3p
- hsa-miR-222-3p
- hsa-miR-373-3p
- hsa-miR-1-3p
- hsa-miR-583
- hsa-miR-1260b
- hsa-miR-520d-3p
- hsa-miR-6871-5p
- hsa-miR-6731-5p
- hsa-miR-1914-5p
- hsa-miR-6878-5p
- hsa-miR-548p
- hsa-miR-107
- hsa-let-7b-5p
- hsa-miR-30c-1-3p
- hsa-miR-6085
- hsa-miR-548aj-5p
- hsa-miR-34a-5p
- hsa-miR-6788-5p
- hsa-miR-484
- hsa-miR-548f-5p
